Early CD34+ megakaryocyte-erythroid progenitor cell, Bone marrow
Homo sapiens, CellMarker 2.0

Papers: Hematopoietic differentiation is characterized by a transient peak of entropy at a single-cell level. BMC biology 2022 (PMID 35260165)
Tissue: Bone marrow
Condition: normal

Marker genes (4):
- TMEM14C (transmembrane protein 14C): experiment (PMID 35260165)
- HSP90AB1 (heat shock protein 90 alpha family class B member 1): experiment (PMID 35260165)
- SERPINB1 (serpin family B member 1): experiment (PMID 35260165)
- CYTL1 (cytokine like 1): experiment (PMID 35260165)
